growth plate cartilage chondrocyte growth
Xenopus tropicalis, Gene Ontology annotations

The growth of a growth plate cartilage chondrocyte, where growth contributes to the progression of the chondrocyte over time from one condition to another.

Identifier: GO:0003430
Synonyms: growth plate cartilage chondrocyte hypertrophy
Parent terms: is a chondrocyte hypertrophy; is a developmental growth involved in morphogenesis; part of growth plate cartilage chondrocyte development
Aspect: biological process
Evidence codes: ISS sequence or structural similarity

Genes annotated directly (2):
- sox9 (SRY-box 9): acts upstream of or within, ISS
- ctdspl2 (CTD small phosphatase like 2): acts upstream of or within, ISS
